phosphatidylinositol-3,4-bisphosphate binding
Homo sapiens, Harmonizome dataset GO Molecular Function Annotations

Interacting selectively and non-covalently with phosphatidylinositol-3,4-bisphosphate, a derivative of phosphatidylinositol in which the inositol ring is phosphorylated at the 3' and 4' positions. (Gene Ontology, GO_0043325)

Link: http://amigo.geneontology.org/amigo/term/GO:0043325
Set type: molecular function
Association: gene-molecular function associations from curated gene annotations
Measurement: association by literature curation

Genes (19):
PLEK, PHLDA3, DAPP1, GAB2, RS1, AKT1, ZFYVE1, PLEKHA1, WASHC2C, ADAP2, SESTD1, ARAP3, KIF16B, NCF1, RAG2, MAPKAP1, TTPA, COMMD1, MYO1G
